GO term: imidazoleglycerol-phosphate dehydratase activity
Species: Pseudomonas aeruginosa PAO1
Database: Gene Ontology annotations
Description: Catalysis of the reaction: D-erythro-1-(imidazol-4-yl)glycerol 3-phosphate = 3-(imidazol-4-yl)-2-oxopropyl phosphate + H2O.
Identifier: GO:0004424
Synonyms: imidazoleglycerol phosphate dehydratase activity
Parent terms: is a hydro-lyase activity
Aspect: molecular function
Evidence codes: IBA biological aspect of ancestor; IEA electronic annotation

Genes annotated directly (1):
- hisB (imidazoleglycerol-phosphate dehydratase): enables, IEA; IBA
